HuBMAP ASCT+B Annotations
Organism: Homo sapiens
Source: Harmonizome
Anatomical structure and cell type biomarker annotations from the HuBMAP ASCT+B tables

Brain_CT2_EMSN 426: MEIS1, TSHZ1
Brain_CT2_Inh L1-5 VIP PHLDB3: EGF, THSD7B
Brain_CT2_MGE 263: PVALB, SULF1
Brain_CT2_OPC L1-6 PDGFRA COL20A1: FAM222A, KIF25, TGFA
Brain_CT2_Inh L5-6 SST DNAJC14: HGF, ITGA1, STON2
Peripheral nervous system_CT3_otic ganglion VIP neuron: VIP
Urinary bladder_CT2_endothelial cell of bladder: CLDN5, PECAM1, SELE
Brain_CT2_DLCT6b 110: CAV1, SULF1, TRIM22
Kidney_CT1_Macula Densa cell: ATP1A1, CDH1, NOS1, ROBO2, SLC12A1
Brain_CT2_MGE 247: COL5A2, LPAR1
Peripheral nervous system_CT4_lumbar ganglion TH/NPY neuron: NPY, TH
Thoracic thymus_CT1_eosinophil: CD33, IDO1
Ureter_CT2_basal cell of ureter urothelium: DKK1, KRT5, S100A2
Brain_CT2_CGE 290: CHRM2, FLT1, VIP
Knee_CT2_Fibrocartilage Chondrocyte 2: CTHRC1, IGFBP5, PRG4
Brain_CT2_Splat 385: AR, LMX1A
Brain_CT2_Inh L1-3 VIP FNDC1: KCNH8
Brain_CT2_Misc 170: DCN, GRB14
Urinary bladder_CT2_superficial cell of bladder urothelium: UPK1A, UPK1B, UPK3A
Large intestine_CT1_neuroendocrine: INSL5, INSM1
Large intestine_CT1_surface intraepithelial CD4+ lymphocyte: CD2, CD4, CD5, CD7
Brain_CT2_DLCT6b 84: POSTN, SLC9C1
Brain_CT2_MGE 254: ADAMTS20, FBN2, NPAS1
Brain_CT2_Splat 378: ISL1, ONECUT1
Fallopian tube_CT1_macrophage: CD163, LYZ
Brain_CT2_Thex 450: ADAMTS12, CASQ2
Brain_CT2_LRL 320: SYT10, THSD7B, TINAG
Brain_CT2_L5ET 115: CSN1S1
Brain_CT2_Splat 415: GNAS, PEG10
Spleen_CT2_Adventitial Stromal Cell: NGFR
